Organism: Mus musculus
Source: MSigDB 2026.2.Mm, Mammalian Phenotype Ontology

Members (61):
- Ube3b (ubiquitin protein ligase E3B)
- Ftsj1 (FtsJ RNA 2'-O-methyltransferase 1)
- Dnajc30 (DnaJ heat shock protein family (Hsp40) member C30)
- Grn (granulin)
- Dipk1c (divergent protein kinase domain 1C)
- Tspan7 (tetraspanin 7)
- Adap1 (ArfGAP with dual PH domains 1)
- Mir501 (microRNA 501)
- Vrk3 (vaccinia related kinase 3)
- Kdm5c (lysine demethylase 5C)
- Jade2 (jade family PHD finger 2)
- Nedd9 (neural precursor cell expressed, developmentally down-regulated gene 9)
- Setd1a (SET domain containing 1A)
- Kif21b (kinesin family member 21B)
- Gpr158 (G protein-coupled receptor 158)
- Calhm2 (calcium homeostasis modulator family member 2)
- Tmem59 (transmembrane protein 59)
- Ank3 (ankyrin 3, epithelial)
- Bbs1 (Bardet-Biedl syndrome 1)
- Myt1l (myelin transcription factor 1-like)
- Susd4 (sushi domain containing 4)
- Elp2 (elongator acetyltransferase complex subunit 2)
- Mvp (major vault protein)
- Bbs4 (Bardet-Biedl syndrome 4)
- Pak2 (p21 (RAC1) activated kinase 2)
- Git1 (GIT ArfGAP 1)
- Bbs5 (Bardet-Biedl syndrome 5)
- Rem2 (rad and gem related GTP binding protein 2)
- Otud7a (OTU domain containing 7A)
- Arf4 (ARF GTPase 4)
- Trap1 (TNF receptor-associated protein 1)
- Tafa5 (TAFA chemokine like family member 5)
- Fmr1 (fragile X messenger ribonucleoprotein 1)
- Pogz (pogo transposable element with ZNF domain)
- Adnp (activity-dependent neuroprotective protein)
- Supt16 (SPT16, facilitates chromatin remodeling subunit)
- Nexmif (neurite extension and migration factor)
- Rab39b (RAB39B, member RAS oncogene family)
- Caln1 (calneuron 1)
- Ppara (peroxisome proliferator activated receptor alpha)
- Capza2 (capping actin protein of muscle Z-line subunit alpha 2)
- Smc3 (structural maintenance of chromosomes 3)
- Shank3 (SH3 and multiple ankyrin repeat domains 3)
- Nsmf (NMDA receptor synaptonuclear signaling and neuronal migration factor)
- Prss12 (serine protease 12 neurotrypsin (motopsin))
- Grin2b (glutamate receptor, ionotropic, NMDA2B (epsilon 2))
- Foxo6 (forkhead box O6)
- Lrrtm3 (leucine rich repeat transmembrane neuronal 3)
- Mmp9 (matrix metallopeptidase 9)
- Kansl1 (KAT8 regulatory NSL complex subunit 1)
- Ythdf1 (YTH N6-methyladenosine RNA binding protein 1)
- Dlgap2 (DLG associated protein 2)
- Kctd13 (potassium channel tetramerisation domain containing 13)
- Upf3b (UPF3 regulator of nonsense transcripts homolog B (yeast))
- Fgf13 (fibroblast growth factor 13)
- Zfp804a (zinc finger protein 804A)
- Gpr88 (G-protein coupled receptor 88)
- Csmd3 (CUB and Sushi multiple domains 3)
- Rbfox3 (RNA binding protein, fox-1 homolog (C. elegans) 3)
- Atp9a (ATPase, class II, type 9A)
- Slc39a8 (solute carrier family 39 (metal ion transporter), member 8)

Gene list: MP_ABNORMAL_DENDRITIC_SPINE_DENSITY
any anomaly in the number of dendritic spines in a given cross-sectional area of a dendrite
Exact source: MP:0020506
